DCXR
Homo sapiens, miEAA, NPInter mature

microRNAs (6):
hsa-miR-574-3p, hsa-miR-1255b-5p, hsa-miR-363-3p, hsa-miR-922, hsa-miR-744-3p, hsa-miR-1255a
